# cellular monovalent inorganic anion homeostasis

Organism: Homo sapiens
Source: Harmonizome dataset GO Biological Process Annotations 2015
Set type: biological process

Any process involved in the maintenance of an internal steady state of monovalent inorganic anions at the level of a cell. (Gene Ontology, GO_0030320)

Genes (12):
- ABCC2 (ATP binding cassette subfamily C member 2)
- GCM2 (GCM transcription factor 2)
- SLC34A3 (solute carrier family 34 member 3)
- TBXAS1 (thromboxane A synthase 1)
- CKB (creatine kinase B)
- FGF23 (fibroblast growth factor 23)
- SLC34A2 (solute carrier family 34 member 2)
- ENPP1 (ectonucleotide pyrophosphatase/phosphodiesterase 1)
- NHERF1 (NHERF family PDZ scaffold protein 1)
- CACNA1A (calcium voltage-gated channel subunit alpha1 A)
- TFAP2B (transcription factor AP-2 beta)
- FASLG (Fas ligand)

Link: http://amigo.geneontology.org/amigo/term/GO:0030320
